# spermatogenic failure 9

Organism: Xenopus tropicalis
Source: Alliance of Genome Resources disease annotations
Evidence codes: IEA electronic annotation

A male infertility characterized by round-headed spermatozoa lacking an acrosome and that has material basis in autosomal recessive inheritance in a mutation in the DPY19L2 gene on chromosome 12q14.

Associated genes (1):
- dpy19l1 (dpy-19 like C-mannosyltransferase 1): implicated via orthology, IEA based on DPY19L2 (Hsa)

Identifier: DOID:0111156
Synonyms: complete globozoospermia; SPGF9; total globozoospermia
Parent terms: is a autosomal recessive disease; is a male infertility due to globozoospermia
